Organism: Homo sapiens
Source: MSigDB 2026.2.Hs, Reactome pathways

Members (292):
CRNKL1, PABPN1, HNRNPC, VIM, GBF1, H3C4, PQBP1, CSTF1, H2BC13, MLST8, GPC5, IFIH1, MAPKAP1, SNRNP40, H2AC25, PPIL1, ELAVL1, DHX38, SYMPK, GPKOW, RBM10, SUGP1, PLRG1, VTN, HNRNPA2B1,
H2BC7, RETREG1, YBX1, PAF1, SRSF9, PML, SNRPD3, DAXX, CTR9, CDC40, H3C3, CAMK2A, SF3B3, PPIL3, SRSF3, HNRNPA1, HNRNPL, H4C5, POLR2I, GPC4, STAT2, H3C6, DNAJC8, SF3B6, U2AF1L4,
TLR4, SRSF11, H3C13, HSPG2, PAPOLA, RICTOR, H2AC14, SF3A3, H2AC13, ELAVL2, POLR2J, FASN, UBR4, POLR2B, GTF2F1, H2AC4, SF3B4, SKIC8, U2AF1, H2BC3, U2SURP, SF3B2, SRRT, H2BC11, SNRPG,
LY96, CHERP, H2BC8, CWC22, RBM22, PCBP1, H4C9, ALYREF, C4B, CPSF3, PIK3C3, GPC1, RTF1, H4C15, C1QA, NFKBIA, HNRNPF, EFTUD2, CPSF7, CWC27, H2AC8, NCBP2, RBMX, C4BPA, SRRM2,
SF3A2, H2BC1, H2AC6, H4C12, GTF2F2, SF3A1, CWC25, AGRN, HSP90AA1, H3C7, PCF11, POLR2C, NEK2, SF3B5, PHF5A, HNRNPA0, H4C8, TAOK1, DDX46, CPSF1, PUF60, DDX3X, HNRNPR, LEO1, CDC73,
H2AC7, CLU, PPIL6, SDC3, HNRNPH2, POLR2F, FIP1L1, C4BPB, H4C11, XAB2, SNW1, HSP90AB1, UBE2I, CCAR1, IKBKE, PTBP1, GPC2, H2BC15, ISY1, H3C15, H2AC21, SRSF1, GRPEL1, SDC4, H2AC15,
MBL2, NUDT21, POLR2A, H4C2, POLR2E, GPC3, PIK3R4, CLP1, H2AC19, CPSF6, PDCD6IP, EIF4A3, CAMK2B, H2BC5, SRSF6, CTNNB1, SNRPN, DHX9, F2, PRCC, CSTF2, H2BC9, H4C14, SDC1, HNRNPH1,
RPL18, PEX19, H4C3, H2BC4, H2AC20, CGAS, MMP9, CSTF2T, SRSF2, H2BC17, SNRPE, AUP1, TRIM25, SNRPD1, H2BC18, DDX42, CDC5L, SDC2, PRPF6, HNRNPK, DHX15, H3C14, APOA1, MAVS, H3C1,
RIPK1, SRRM1, PPIL4, BECN1, H2AC16, H2BC6, FUS, STING1, CAMK2G, POLR2K, H2AC1, H3C11, H4C13, H2BC26, SNRNP200, DYNLT1, HNRNPUL1, CPSF4, H2AC12, H4C16, NRBP1, H2BC21, HSPA8, TAL1, H4C1,
C4B_2, SNRPB, H2AC11, CD2BP2, RBM17, PPIE, SRSF5, SNRPD2, SNRPF, BUD31, RNPS1, GPC6, TXNL4A, HNRNPA3, CWC15, H2BC12, BCAS2, H4C4, H3C2, CSTF3, POLR2H, H3C10, MTOR, SMNDC1, CLEC5A,
TJP1, H3C12, CPSF2, NCBP1, CTNNBL1, AQR, POLR2G, SNRPB2, ATG14, COG1, RPTOR, H2BC10, H2AC18, HNRNPD, PCBP2, NFKBIB, C4A, PRPF19, H2BC14, H3C8, POLR2D, C1S, H2AC17, DDX23, SRSF7,
PRR5, CAMK2D, POLR2L, WDR33, SF3B1, HNRNPU, RBM5, SRSF4, SNRPA1, DDX5, U2AF2, PRPF8, WBP11, DHX16, H4C6, EXOC1, HNRNPM

Set: REACTOME_DENGUE_VIRUS_HOST_INTERACTIONS
Dengue Virus-Host Interactions
Exact source: R-HSA-9918481
